# NCI-H2228

Organism: Homo sapiens
Source: Harmonizome dataset COSMIC Cell Line Gene CNV Profiles
Set type: cell line
Association: gene-cell line associations by copy number variation of gene across cell lines
Measurement: copy number variation by microarray

disease: adenocarcinoma; non-small cell lung cancer (Cell Line Ontology, CLO_0008067)

Low copy number (20):
LARGE1 CCSER1 IFNB1 IFNW1 IFNA21 IFNA4 IFNA17 IFNA16 IFNA10 IFNA7 IFNA14 IFNA22P IFNA5 KLHL9 IFNA6 IFNA13 IFNA2 IFNA8 IFNA1 IFNE
